Phenotype: increased 1,3-beta-D-glucan synthase activity during growth on papulacandin B
Species: Schizosaccharomyces pombe
Database: PomBase single-locus phenotype annotations
Description: A molecular function phenotype in which the observed rate of 1,3-beta-D-glucan synthase activity is increased when cells are grown in medium containing papulacandin B.
Identifier: FYPO:0001969
Parent terms: is a increased 1,3-beta-D-glucan synthase activity

Genes whose perturbation gives this phenotype (1):
- bgs4 (cell wall and secondary septum 1,6 branched 1,3-beta-glucan synthase catalytic subunit Bgs4): pbr1-6 (amino_acid_mutation, Not assayed or wild type, Enzyme assay data) PMID:7592316; pbr1-8 (amino_acid_mutation, Not assayed or wild type, Enzyme assay data) PMID:7592316
